Organism: Homo sapiens
Source: Enrichr library Orphanet Augmented 2021
Set type: genes associated with a disease
Resource: http://www.orphadata.org/

Genes (101):
- ACTL6B (actin like 6B)
- ALK (ALK receptor tyrosine kinase)
- ARHGAP36 (Rho GTPase activating protein 36)
- ASCL1 (achaete-scute family bHLH transcription factor 1)
- CBLN1 (cerebellin 1 precursor)
- CCDC92B (coiled-coil domain containing 92B)
- CDK5R2 (cyclin dependent kinase 5 regulatory subunit 2)
- CELF3 (CUGBP Elav-like family member 3)
- CHAT (choline O-acetyltransferase)
- CHGA (chromogranin A)
- CHGB (chromogranin B)
- CHRNA3 (cholinergic receptor nicotinic alpha 3 subunit)
- CHRNB4 (cholinergic receptor nicotinic beta 4 subunit)
- CNTFR (ciliary neurotrophic factor receptor)
- CRABP1 (cellular retinoic acid binding protein 1)
- DCX (doublecortin)
- DLK1 (delta like non-canonical Notch ligand 1)
- DPYSL5 (dihydropyrimidinase like 5)
- DRD2 (dopamine receptor D2)
- DRGX (dorsal root ganglia homeobox)
- ELAVL3 (ELAV like RNA binding protein 3)
- ELAVL4 (ELAV like RNA binding protein 4)
- ENO1P2 (enolase 1 pseudogene 2)
- EVX2 (even-skipped homeobox 2)
- FAM163A (family with sequence similarity 163 member A)
- FBLL1 (fibrillarin like rRNA 2'-O-methyltransferase 1)
- FEV (FEV transcription factor, ETS family member)
- FIMP1 (fertilization-influencing membrane protein 1)
- GAP43 (growth associated protein 43)
- GDAP1L1 (ganglioside induced differentiation associated protein 1 like 1)
- GNG4 (G protein subunit gamma 4)
- GPC2 (glypican 2)
- HAND1 (heart and neural crest derivatives expressed 1)
- HAND2 (heart and neural crest derivatives expressed 2)
- HMX1 (H6 family homeobox 1)
- HTR1E (5-hydroxytryptamine receptor 1E)
- IGFBPL1 (insulin like growth factor binding protein like 1)
- INSM1 (INSM transcriptional repressor 1)
- INSM2 (INSM transcriptional repressor 2)
- INSRR (insulin receptor related receptor)
- ISL1 (ISL LIM homeobox 1)
- ISLR2 (immunoglobulin superfamily containing leucine rich repeat 2)
- LHFPL4 (LHFPL tetraspan subfamily member 4)
- LRRTM1 (leucine rich repeat transmembrane neuronal 1)
- MAB21L1 (mab-21 like 1)
- MAB21L2 (mab-21 like 2)
- MARCHF11 (membrane associated ring-CH-type finger 11)
- MYCN (MYCN proto-oncogene, bHLH transcription factor)
- MYT1 (myelin transcription factor 1)
- NEFM (neurofilament medium chain)
- NELL1 (neural EGFL like 1)
- NEUROD4 (neuronal differentiation 4)
- NEUROG1 (neurogenin 1)
- NEUROG2 (neurogenin 2)
- NPY2R (neuropeptide Y receptor Y2)
- NSG2 (neuronal vesicle trafficking associated 2)
- OLFM3 (olfactomedin 3)
- P2RX3 (purinergic receptor P2X 3)
- PAK5 (p21 (RAC1) activated kinase 5)
- PHF21B (PHD finger protein 21B)
- PHOX2A (paired like homeobox 2A)
- PHOX2B (paired like homeobox 2B)
- PLPPR5 (phospholipid phosphatase related 5)
- PLSCR5 (phospholipid scramblase family member 5)
- POU4F2 (POU class 4 homeobox 2)
- PRPH (peripherin)
- RAB3C (RAB3C, member RAS oncogene family)
- RIIAD1 (regulatory subunit of type II PKA R-subunit domain containing 1)
- RIMBP2 (RIMS binding protein 2)
- RIPPLY2 (ripply transcriptional repressor 2)
- SCRT1 (scratch family transcriptional repressor 1)
- SCRT2 (scratch family transcriptional repressor 2)
- SHD (Src homology 2 domain containing transforming protein D)
- SLC10A4 (solute carrier family 10 member 4)
- SLC18A3 (solute carrier family 18 member A3)
- SLC5A7 (solute carrier family 5 member 7)
- SLC6A2 (solute carrier family 6 member 2)
- SLC6A5 (solute carrier family 6 member 5)
- SNAI1P1 (snail family zinc finger 1 pseudogene 1)
- SORCS1 (sortilin related VPS10 domain containing receptor 1)
- SOX11 (SRY-box transcription factor 11)
- SRRM4 (serine/arginine repetitive matrix 4)
- ST8SIA2 (ST8 alpha-N-acetyl-neuraminide alpha-2,8-sialyltransferase 2)
- ST8SIA3 (ST8 alpha-N-acetyl-neuraminide alpha-2,8-sialyltransferase 3)
- STMN2 (stathmin 2)
- STMN4 (stathmin 4)
- SV2C (synaptic vesicle glycoprotein 2C)
- SYT4 (synaptotagmin 4)
- TAGLN3 (transgelin 3)
- TFAP2B (transcription factor AP-2 beta)
- TH (tyrosine hydroxylase)
- TLCD3B (TLC domain containing 3B)
- TLX2 (T cell leukemia homeobox 2)
- TMEM151B (transmembrane protein 151B)
- TMEM229A (transmembrane protein 229A)
- TRAPPC13P1 (trafficking protein particle complex 13 pseudogene 1)
- TRIM67 (tripartite motif containing 67)
- TTBK1 (tau tubulin kinase 1)
- VSTM2A (V-set and transmembrane domain containing 2A)
- XKR7 (XK related 7)
- ZNF536 (zinc finger protein 536)

Gene set: Hirschsprung disease-ganglioneuroblastoma syndrome ORPHA:2151
